# PAX4 (paired box 4)

Organism: Homo sapiens
Source: ChEA3 tissue library, fibroblast
Content: genes co-expressed with the factor in samples of this tissue

Co-expressed genes (300):
RP11-407P2.1, DPYSL2, SLC25A5P4, RP11-9D8.1, RP11-11C20.1, NR1I3, CTD-2008P7.5, RPS12P24, EEF1A1P26, MIA-RAB4B, EEF1A1P2, AP000797.1, GGT6, RP11-405F3.2, NBPF17P, IL12B, SFTPB, TBL1XR1, LYL1, SAR1A, EEF1GP1, RP1-228H13.2, ZDHHC8BP, RPS18P13, PPP1CB,
RPS23P3, CIROZ, RPL35AP21, AIMP1P1, NPM1P42, RP11-340I6.5, FNIP1, EEF1A1P36, RPS3P7, RP11-288E14.2, RP11-320P11.1, RP11-234B24.6, RPS24P17, RP5-1118D24.2, RP11-420C9.1, GAPDHP20, RP11-101B14.1, CTD-2515H24.1, RP11-550I15.1, RP11-548N1.1, XAGE5, FOS, FAM25G, RP11-611O2.3, RP11-362F19.2,
LDHAL6CP, PSMC1P12, RP11-73B8.1, EEF1A1P25, SEC22B, PTPN7, DGKB, NPFFR2, GTF2IP14, AC006386.1, AC012005.1, PPP2R5C, NMD3P2, IL23R, NMBR, RP5-988G15.1, RPL7P56, RP11-146N23.1, CHP1, DRC5, RP11-428J1.2, RPL21P111, RP11-1042B17.4, BICC1, CFAP97D1,
HNRNPA1P69, NCAPGP2, PTEN, CTA-268H5.9, AC079834.1, RP1-172N19.3, HYAL4, RPS3AP47, RP11-463H24.1, MAST3, RP11-247I13.3, RPL7P33, RP11-85G20.1, DMBT1L1, BRAFP1, RP11-85G20.2, TMPRSS13, MDS2, PIP4K2A, HNRNPA1P6, RPL7P8, WBP2NL, RP11-567O18.1, CACUL1, MTND4P16,
PRDX2P4, CTTN, RPL35P8, TLK1, RPL7P30, PSME2P2, NPM1P51, RPSAP57, AGXT, ATP5PBP3, TOB1, FAM186A, CSNK1A1, RP11-429P3.2, RPL21P127, RGPD4, RP11-378G13.2, RPL3P12, CTD-2301A4.3, ANXA2P1, CFAP107, FTLP2, HSP90AA6P, VWA5B1, RNF103-CHMP3,
RPSAP2, AC018738.2, SPCS2P4, RPS16P9, RAP2B, RPL36AP41, RPS3P6, TSPYL1, RP11-344P13.3, POTEH, LRTM1, RP11-56P9.10, ERO1A, RP11-49I11.2, RPL12P27, RPL3P8, CAPZA1, C6orf163, EEF1A1P8, RP11-460G11.2, AC018463.5, FUT6, NPM1P6, FAM106A, NLRP12,
INSL6, RPS4Y2, FTH1P1, RP1-140J1.4, SERPINA10, BTN3A1, PRSS40A, RPS5P7, FKBP1C, RFFL, SHH, CYP2B7P, THAP12P9, TMEM263, ATP6V0D2, FABP2, IYD, RP11-169K16.8, RPL3P10, PIGB, NKPD1, DHRS9, GAPDHP71, MZB1, TNFSF14,
RPL23AP77, MORF4L1, PRR23C, SNX5P1, KB-67B5.12, CTD-2267D19.4, RBMXL1, HEMGN, ASNSP1, CTC-470C15.1, RP11-778D9.4, DNAJC22, ZFAND1, AP002962.1, GAPDHP74, RUNX1T1, GNG7, MKRN9P, CTD-2542C24.2, HPSE, LILRB5, GRM7, STRN3, GLRXP3, XRRA1,
MDM4, THUMPD1, FBXO4, REDIC1, CTD-2073O6.1, TRPV3, ARL11, YWHAQP5, ARRDC3, BTBD19, ARID5B, CR1, RP11-402K9.1, ITGA2B, SLC50A1, IAH1, RP11-106M7.4, GAPDHP28, RP11-267J23.1, CDK7P1, OTUD6A, IFITM2, RP11-254A17.1, RP3-472M2.2, RPL5P8,
C6orf62, SEC14L4, WNT9B, NBR2, CEACAM22P, LRRC37A13P, BTF3P13, RP11-129H15.1, BLOC1S3, RP11-561B11.1, NPM1P12, RP11-100N21.1, AC156455.2, PPIAP7, RPSAP32, RPS6P7, TASL, RP11-112N19.1, NDUFV2P1, RPL21P8, STRC, EEF1A1P34, RP11-606M12.1, AC005281.1, PINLYP,
RP11-439L8.2, MKRN2OS, TMPRSS11BNL, AC005251.3, NBPF2P, RPSAP20, RPL3P9, IARS2P1, SLX4IP, PDE6A, FDPSP4, ANKLE1, NPIPA7, OR2A1, RPL21P129, JAK3, RP11-615I16.1, AC067945.3, PSAT1P1, AC104308.2, SUGT1P3, RP11-646I6.3, ETV6, SLC25A5P1, SLC39A9,
GCNT4, NUDT19, FCF1P5, ARHGAP15, SDCBPP2, SLC22A11, DNAAF1, RP5-1000K24.2, RSPH10B2, LILRA6, PLA2G2D, RSPH1, UGT2B15, RP11-330L19.2, EIF3EP2, PAN3, RP11-331F4.1, PSG10P, RP11-278L15.6, ESR2, DCUN1D4, HSD17B7P2, FTLP14, EXOC3L2, PHACTR2
